Organism: Mus musculus
Source: miEAA, miRTarBase mature

microRNAs (2):
- mmu-miR-29a-3p
- mmu-miR-29b-3p

microRNA set: Col4a3
